Organism: Rattus norvegicus
Source: Gene Ontology annotations
Aspect: molecular function
Evidence codes: IBA biological aspect of ancestor; ISO sequence orthology; NAS non-traceable author statement

Genes annotated directly (4):
- Calcr: enables, ISO
- Ramp1 (receptor activity modifying protein 1): enables, ISO
- Crcp (CGRP receptor component): enables, ISO
- Calcrl: enables, IBA; ISO

Complexes and other annotated entities (2):
- Adrenomedullin receptor AM1 complex: enables, NAS PMID:21649645
- Adrenomedullin receptor AM2 complex: enables, NAS PMID:21649645

GO term: calcitonin gene-related peptide receptor activity
Combining with a calcitonin gene-related polypeptide (CGRP) to initiate a change in cell activity.
Identifier: GO:0001635
Synonyms: calcitonin gene-related polypeptide receptor activity; CGRP receptor
Parent terms: is a calcitonin family receptor activity
